neuropeptide Y receptor activity
Drosophila melanogaster, Gene Ontology annotations

Combining with neuropeptide Y to initiate a change in cell activity.

Identifier: GO:0004983
Parent terms: is a neuropeptide receptor activity
Aspect: molecular function
Evidence codes: IEA electronic annotation

Genes annotated directly: enables, IEA (6):
- Lkr (Leucokinin receptor)
- RYa-R (RYamide receptor)
- sNPF-R (short neuropeptide F receptor)
- NPFR (Neuropeptide F receptor)
- SIFaR (SIFamide receptor)
- AstA-R2 (Allatostatin A receptor 2)
